Organism: Homo sapiens
Source: Probes & Drugs

Targets (7):
- CCNE1 (cyclin E1): cellular pActivity 8.4
- CCNK (cyclin K): cellular pActivity 7.19
- CCNT1 (cyclin T1): cellular pActivity 7.7
- CDK12 (cyclin dependent kinase 12): cellular pActivity 7.19
- CDK13 (cyclin dependent kinase 13): cellular pActivity 7.66
- CDK2 (cyclin dependent kinase 2): cellular pActivity 8.4
- CDK9 (cyclin dependent kinase 9): cellular pActivity 7.7

Compound: PD238784
